Gene list: TIMELESS
Species: Homo sapiens
Database: Harmonizome dataset Pathway Commons Protein-Protein Interactions
Description: timeless circadian clock. The protein encoded by this gene is highly conserved and is involved in cell survival after damage or stress, increase in DNA polymerase epsilon activity, maintenance of telomere length, and epithelial cell morphogenesis. The encoded protein also plays a role in the circadian rhythm autoregulatory loop, interacting with the PERIOD genes (PER1, PER2, and PER3) and others to downregulate activation of PER1 by CLOCK/ARNTL. Changes in this gene or its expression may promote prostate cancer, lung cancer, breast cancer, and mental disorders. [provided by RefSeq, Feb 2014] (NCBI Entrez Gene Database, 8914)
Link: http://www.ncbi.nlm.nih.gov/gene/8914
Set type: interacting protein
Association: protein-protein associations from low-throughput or high-throughput protein-protein interaction data
Measurement: association by data aggregation

Genes (33):
ATR, ATRIP, BCLAF1, BMAL1, CHEK1, CLOCK, CLSPN, CRY1, CRY2, FKBP3, NRF1, PCBD1, PCMTD1, PCNA, PER1, PER2, RPA2, RPA3, SFN, SP1, SUMO2, TF, TIPIN, TUT1, UBC,
XRCC1, YWHAB, YWHAE, YWHAG, YWHAH, YWHAQ, YWHAZ, ZSCAN1
